Organism: Mus musculus
Source: singleCellBase
Tissue: Embryos

Markers, PMID 30787436 (3):
Bmp4, Pmp22, Ahnak

Cell type: Mesenchyme, Embryos
Papers: A single-cell molecular map of Mouse gastrulation and early organogenesis
